Disease: Fraser syndrome 3
Species: Mus musculus
Database: Alliance of Genome Resources disease annotations
Description: A Fraser syndrome that has material basis in homozygous or compound heterozygous mutation in the GRIP1 gene on chromosome 12q14.3.
Identifier: DOID:0111406
Synonyms: FRASRS3
Parent terms: is a Fraser syndrome
Evidence codes: IEA electronic annotation

Associated genes (1):
- Grip1 (glutamate receptor interacting protein 1): implicated via orthology, IEA based on GRIP1 (Hsa)
